# beta-mannosidase activity

Organism: Homo sapiens
Source: Gene Ontology annotations
Aspect: molecular function
Evidence codes: IBA biological aspect of ancestor; IDA direct assay; IEA electronic annotation; TAS traceable author statement

Catalysis of the hydrolysis of terminal, non-reducing beta-D-mannose residues in beta-D-mannosides.

Genes annotated directly (1):
- MANBA (mannosidase beta): enables, IDA PMID:30552791; TAS; IEA; IBA

Identifier: GO:0004567
Parent terms: is a mannosidase activity
